# cardiolipin binding

Organism: Xenopus tropicalis
Source: Gene Ontology annotations
Aspect: molecular function
Evidence codes: IBA biological aspect of ancestor; IEA electronic annotation

Binding to cardiolipin.

Genes annotated directly (1):
- plekhn1 (pleckstrin homology domain containing N1): enables, IEA; IBA

Identifier: GO:1901612
Parent terms: is a phosphatidylglycerol binding
